Relations of Homo sapiens ADAP1 in MSigDB transcription factor motif sets, through Pathway Commons

ADAP1 has its expression controlled by ATF2; ATF3; ATF4; CREB1; ELF1; JUN; MAZ; SPI1; STAT4; STAT6.